Organism: Homo sapiens
Source: Harmonizome dataset GeneSigDB Published Gene Signatures
Set type: PubMedID
Association: gene-PubMedID associations by PubMedID of publication reporting gene signature
Measurement: association by data aggregation

Genes (42):
- FN1 (fibronectin 1)
- CDH1 (cadherin 1)
- KRT19 (keratin 19)
- COL15A1 (collagen type XV alpha 1 chain)
- MMP14 (matrix metallopeptidase 14)
- S100A3 (S100 calcium binding protein A3)
- STC1 (stanniocalcin 1)
- ANXA8L1 (annexin A8 like 1)
- CAV1 (caveolin 1)
- ITGB1 (integrin subunit beta 1)
- FST (follistatin)
- MMP2 (matrix metallopeptidase 2)
- CD44 (CD44 molecule (IN blood group))
- BMP1 (bone morphogenetic protein 1)
- KRT7 (keratin 7)
- VEGFC (vascular endothelial growth factor C)
- RAC2 (Rac family small GTPase 2)
- DSP (desmoplakin)
- TFAP2A (transcription factor AP-2 alpha)
- RHOD (ras homolog family member D)
- MDM2 (MDM2 proto-oncogene)
- PLAU (plasminogen activator, urokinase)
- SPARC (secreted protein acidic and cysteine rich)
- KRT8 (keratin 8)
- TFAP2C (transcription factor AP-2 gamma)
- MMP3 (matrix metallopeptidase 3)
- ANXA1 (annexin A1)
- CSF1 (colony stimulating factor 1)
- MSN (moesin)
- TGFBR2 (transforming growth factor beta receptor 2)
- COL5A1 (collagen type V alpha 1 chain)
- SERPINE2 (serpin family E member 2)
- CAV2 (caveolin 2)
- MAPK1 (mitogen-activated protein kinase 1)
- SERPINE1 (serpin family E member 1)
- S100A2 (S100 calcium binding protein A2)
- TGFB1 (transforming growth factor beta 1)
- PLOD2 (procollagen-lysine,2-oxoglutarate 5-dioxygenase 2)
- TGFB2 (transforming growth factor beta 2)
- RHOB (ras homolog family member B)
- TPD52 (tumor protein D52)
- FOSB (FosB proto-oncogene, AP-1 transcription factor subunit)

Gene set: 16495925-Table3
Study: PMID:16495925
Link: http://genesigdb.org/genesigdb/signaturedetail.jsp?signatureId=16495925-Table3
